Autoimmune Lymphoproliferative Syndrome, Type IB
Homo sapiens, Rat Genome Database disease ontology annotations

Identifier: DOID:9004779
Synonyms: ALPS1B; autoimmune lymphoproliferative syndrome, type 1B
Parent terms: is a autoimmune lymphoproliferative syndrome
Evidence codes: IAGP association of genotype and phenotype

Genes annotated directly (1):
- FASLG (Fas ligand): IAGP from ClinVar PMID:8787672
